Gene set: Snapin
Organism: Homo sapiens
Source: Harmonizome dataset InterPro Predicted Protein Domain Annotations
Set type: protein domain
Association: protein-protein domain associations by sequence similarity to domain signatures
Measurement: association by computational motif search
SNAP-associated protein. The protein encoded by this gene is a coiled-coil-forming protein that associates with the SNARE (soluble N-ethylmaleimide-sensitive fusion protein attachment protein receptor) complex of proteins and the BLOC-1 (biogenesis of lysosome-related organelles) complex. Biochemical studies have identified additional binding partners. As part of the SNARE complex, it is required for vesicle docking and fusion and regulates neurotransmitter release. The BLOC-1 complex is required for the biogenesis of specialized organelles such as melanosomes and platelet dense granules. Mutations in gene products that form the BLOC-1 complex have been identified in mouse strains that are models of Hermansky-Pudlak syndrome. Alternative splicing results in multiple transcript variants. [provided by RefSeq, Jun 2012] (NCBI Entrez Gene Database, 23557)
Link: https://www.ebi.ac.uk/interpro/entry/IPR017246

Genes (1):
- SNAPIN (SNAP associated protein)
